Set: DG(20:4(8Z,11Z,14Z,17Z)/20:2(11Z,14Z)/0:0)
Species: Homo sapiens
Database: Harmonizome dataset HMDB Metabolites of Enzymes
Link: http://www.hmdb.ca/metabolites/HMDB07544
Set type: metabolite
Association: protein-metabolite associations by manual literature curation
Measurement: association by literature curation

Genes (120):
- PLCD1 (phospholipase C delta 1)
- DEF8 (differentially expressed in FDCP 8 homolog)
- PRKCH (protein kinase C eta)
- RASSF1 (Ras association domain family member 1)
- RAF1 (Raf-1 proto-oncogene, serine/threonine kinase)
- CDS2 (CDP-diacylglycerol synthase 2)
- AWAT1 (acyl-CoA wax alcohol acyltransferase 1)
- ARHGEF2 (Rho/Rac guanine nucleotide exchange factor 2)
- PLEKHM1 (pleckstrin homology and RUN domain containing M1)
- PLCE1 (phospholipase C epsilon 1)
- ARAF (A-Raf proto-oncogene, serine/threonine kinase)
- PRKCQ (protein kinase C theta)
- AGK (acylglycerol kinase)
- PNPLA3 (patatin like domain 3, 1-acylglycerol-3-phosphate O-acyltransferase)
- PRKD1 (protein kinase D1)
- LIPF (lipase F, gastric type)
- UNC13B (unc-13 homolog B)
- DGKK (diacylglycerol kinase kappa)
- BRAF (B-Raf proto-oncogene, serine/threonine kinase)
- RASGRP2 (RAS guanyl releasing protein 2)
- PRKCI (protein kinase C iota)
- UNC13A (unc-13 homolog A)
- PRKD2 (protein kinase D2)
- PRKCB (protein kinase C beta)
- SGMS2 (sphingomyelin synthase 2)
- DGKH (diacylglycerol kinase eta)
- PRKCG (protein kinase C gamma)
- PRKD3 (protein kinase D3)
- CDIPT (CDP-diacylglycerol--inositol 3-phosphatidyltransferase)
- RASGRP4 (RAS guanyl releasing protein 4)
- STAC3 (SH3 and cysteine rich domain 3)
- PLCD4 (phospholipase C delta 4)
- PLCB2 (phospholipase C beta 2)
- DGKE (diacylglycerol kinase epsilon)
- MYO9A (myosin IXA)
- DGKD (diacylglycerol kinase delta)
- SGMS1 (sphingomyelin synthase 1)
- CHN1 (chimerin 1)
- PLPP1 (phospholipid phosphatase 1)
- PNLIPRP2 (pancreatic lipase related protein 2 (gene/pseudogene))
- LIPC (lipase C, hepatic type)
- VAV2 (vav guanine nucleotide exchange factor 2)
- PNLIPRP1 (pancreatic lipase related protein 1)
- RAPGEF2 (Rap guanine nucleotide exchange factor 2)
- PLCD3 (phospholipase C delta 3)
- MOGAT2 (monoacylglycerol O-acyltransferase 2)
- DGKQ (diacylglycerol kinase theta)
- AWAT2 (acyl-CoA wax alcohol acyltransferase 2)
- PCYT1A (phosphate cytidylyltransferase 1A, choline)
- PLCH2 (phospholipase C eta 2)
- PNPLA4 (patatin like domain 4, phospholipase and triacylglycerol lipase)
- DGAT2 (diacylglycerol O-acyltransferase 2)
- PLCB4 (phospholipase C beta 4)
- PLCG1 (phospholipase C gamma 1)
- PLCH1 (phospholipase C eta 1)
- MOGAT3 (monoacylglycerol O-acyltransferase 3)
- ARHGAP29 (Rho GTPase activating protein 29)
- SNTG1 (syntrophin gamma 1)
- AKAP13 (A-kinase anchoring protein 13)
- PITPNM1 (phosphatidylinositol transfer protein membrane associated 1)
- STAC2 (SH3 and cysteine rich domain 2)
- RACGAP1 (Rac GTPase activating protein 1)
- TRPC3 (transient receptor potential cation channel subfamily C member 3)
- PDZD8 (PDZ domain containing 8)
- PRKCZ (protein kinase C zeta)
- CHN2 (chimerin 2)
- PLCG2 (phospholipase C gamma 2)
- CDS1 (CDP-diacylglycerol synthase 1)
- MYO9B (myosin IXB)
- CDC42BPA (CDC42 binding protein kinase alpha)
- TNS2 (tensin 2)
- PNPLA2 (patatin like domain 2, triacylglycerol lipase)
- LPL (lipoprotein lipase)
- PLPP2 (phospholipid phosphatase 2)
- TRPC7 (transient receptor potential cation channel subfamily C member 7)
- UNC13C (unc-13 homolog C)
- CDC42BPB (CDC42 binding protein kinase beta)
- PNLIPRP3 (pancreatic lipase related protein 3)
- LIPE (lipase E, hormone sensitive type)
- PRKCE (protein kinase C epsilon)
- CDC42BPG (CDC42 binding protein kinase gamma)
- PLCB1 (phospholipase C beta 1)
- DGAT1 (diacylglycerol O-acyltransferase 1)
- DGAT2L6 (diacylglycerol O-acyltransferase 2 like 6)
- STAC (SH3 and cysteine rich domain)
- DGKG (diacylglycerol kinase gamma)
- GAL3ST1 (galactose-3-O-sulfotransferase 1)
- DGKB (diacylglycerol kinase beta)
- PLCZ1 (phospholipase C zeta 1)
- VAV1 (vav guanine nucleotide exchange factor 1)
- DAGLA (diacylglycerol lipase alpha)
- MOGAT1 (monoacylglycerol O-acyltransferase 1)
- CEL (carboxyl ester lipase)
- DGKI (diacylglycerol kinase iota)
- DAGLB (diacylglycerol lipase beta)
- TRPC6 (transient receptor potential cation channel subfamily C member 6)
- RASGRP1 (RAS guanyl releasing protein 1)
- ROCK2 (Rho associated coiled-coil containing protein kinase 2)
- PLEKHM1P1 (pleckstrin homology and RUN domain containing M1 pseudogene 1)
- CIT (citron rho-interacting serine/threonine kinase)
- PLCB3 (phospholipase C beta 3)
- KSR1 (kinase suppressor of ras 1)
- PRKCA (protein kinase C alpha)
- ARHGEF28 (Rho guanine nucleotide exchange factor 28)
- KSR2 (kinase suppressor of ras 2)
- LIPG (lipase G, endothelial type)
- DGKA (diacylglycerol kinase alpha)
- VAV3 (vav guanine nucleotide exchange factor 3)
- DGKZ (diacylglycerol kinase zeta)
- PGS1 (phosphatidylglycerophosphate synthase 1)
- GMIP (GEM interacting protein)
- RASGRP3 (RAS guanyl releasing protein 3)
- PLEKHM3 (pleckstrin homology domain containing M3)
- CHPT1 (choline phosphotransferase 1)
- PLPP3 (phospholipid phosphatase 3)
- ARHGAP45 (Rho GTPase activating protein 45)
- PRKCD (protein kinase C delta)
- RASSF5 (Ras association domain family member 5)
- PNLIP (pancreatic lipase)
- ROCK1 (Rho associated coiled-coil containing protein kinase 1)
